Organism: Rattus norvegicus
Source: Alliance of Genome Resources disease annotations
Evidence codes: IEA electronic annotation

Associated genes (1):
- Fmn2 (formin 2): implicated via orthology, IEA based on FMN2 (Hsa)

Disease: autosomal recessive intellectual developmental disorder 47
An autosomal recessive intellectual developmental disorder that has material basis in homozygous mutation in the FMN2 gene on chromosome 1q43.
Identifier: DOID:0081211
Synonyms: INTELLECTUAL DISABILITY, AUTOSOMAL RECESSIVE 47; Mental Retardation, Autosomal Recessive 47; MRT47
Parent terms: is a autosomal recessive intellectual developmental disorder
